Organism: Mus musculus
Source: Gene Ontology annotations
Aspect: cellular component
Evidence codes: IBA biological aspect of ancestor; IDA direct assay; IEA electronic annotation; IMP mutant phenotype; ISO sequence orthology

Genes annotated directly (9):
- Adcyap1 (adenylate cyclase activating polypeptide 1): is active in, ISO
- Cck (cholecystokinin): is active in, ISO
- Crh (corticotropin releasing hormone): is active in, ISO; IEA
- Ghrl (ghrelin): is active in, IDA (part of hypothalamus) PMID:12597862
- Hcrt (hypocretin): is active in, ISO; IEA
- Igf1 (insulin-like growth factor 1): is active in, IDA (part of glutamatergic synapse; part of olfactory bulb) PMID:28683263; IMP (part of glutamatergic synapse; part of olfactory bulb) PMID:28683263
- Pdyn (prodynorphin): is active in, IBA; ISO
- Penk (preproenkephalin): is active in, IBA; ISO; IEA
- Vps13a (vacuolar protein sorting 13A): located in, IDA PMID:22366033

GO term: neuronal dense core vesicle lumen
The volume enclosed by a neuronal dense core vesicle membrane.
Identifier: GO:0099013
Parent terms: is a dense core granule lumen; part of neuronal dense core vesicle
